Organism: Homo sapiens
Source: Enrichr library Rare Diseases AutoRIF ARCHS4 Predictions
Set type: genes associated with a disease
Resource: https://amp.pharm.mssm.edu/geneshot/

Genes (200):
MICAL2, TRAM2, DNAJB2, THRA, EVC, MLC1, SPOCK1, MSN, TNS1, LTBP2, SH3PXD2A, MCAM, CHST3, HIPK2, CARNS1, ITGB1, PDGFRB, TNS2, FSTL1, DST, NPR3, CNP, ARHGAP23, ADORA1, LRP1,
PRNP, PXDN, MAP4, CTIF, DENND5A, DYNC1H1, LGI3, CCDC9B, ZCCHC24, AP2M1, PTGDS, JCAD, ATP2B4, ACTN1, VPS13D, TLN1, CAV1, PTPN14, AQP1, NDRG2, TNS3, INF2, PAQR6, BLTP2, TMEM43,
FAM168A, MTSS2, CDC50A, SEPTIN4, LPAR1, PHLDB1, MYO1C, AHNAK, WDFY3, EXT1, RAPGEF5, TIMP2, COL12A1, CD99L2, PCDHGC3, TAOK2, TRIP12, MTURN, MAG, PARVA, ZBTB4, ZBTB47, ADAM9, CTNNA1, TBC1D9B,
S100B, SASH1, SLC12A4, COL4A2, RUSC2, SORT1, CDC42BPB, SECISBP2L, FLNA, CERCAM, TPPP, MBP, ARHGAP21, NFIC, TUBB6, MSRB3, SCARA3, PKP4, DOCK1, CRTAP, OGFRL1, GPC1, AC255361.1, NDST1, CYTH3,
TTYH2, PTPN11, ADD1, CAPN2, SETD7, NEK7, LAMC1, MRAS, COL16A1, MOBP, NACC2, CLPTM1, IRAG1, PLEKHM2, PIP5K1C, KANK2, ITPKB, MAP1A, CAVIN1, PLP1, SEPTIN8, ZHX3, GAS7, ACTN4, KIF1C,
ZC3H7B, MYOF, PLXND1, CLIC4, CSRP1, PLEKHB1, GFAP, MACF1, HDLBP, LAMB2, CHPF2, EPG5, LAMA4, SLC1A2, ABCA2, HTRA1, EHD2, RPS6KA2, ATP1A2, ANLN, KIRREL1, CLIP2, THBS1, KIF13A, FBN1,
OPALIN, ARHGAP35, DDR2, SPARC, BOK, ASPNAT, EFEMP2, PDE1C, PLEKHH1, PALM2AKAP2, NFIX, DKK3, TANC1, TRIO, TMEM235, CENPB, KCNJ10, GPR37, PIEZO1, SPTAN1, ERBIN, ERMN, GNG12, MYH9, DAAM2,
PLEC, NIBAN2, GPRC5B, MBOAT7, HEG1, LYNX1, SPTBN1, FMNL2, FRMD6, TMEM184B, RAPGEF3, MEGF8, MPRIP, ARHGEF17, ITGAV, RPS6KA4, DOCK5, TLN2, AK5, TOM1L2, EPAS1, CRIM1, COL5A1, RAB11FIP5, AQP4

Gene list: Neuroma biliary tract
